IMPC Knockout Mouse Phenotypes
Organism: Mus musculus (genes given as human orthologs)
Source: Harmonizome
Observed phenotypes of mice following gene knockout

TENT5A (scoliosis; An appreciable lateral deviation in the normally straight vertical line of the spine. (Dorland, 27th ed) (Experimental Factor Ontology, EFO_0004273))
DIAPH3, PUS1, SNRNP200, SPP1, SVEP1 (exophthalmos; An eye disease that is characterized by a bulging of the eye anteriorly out of the orbit. (Human Disease Ontology, DOID_9370))
DNASE1L2, FURIN, GKN2, MOGS, SPRY4 (brachydactyly; A bone development disease characterized by short fingers and toes. (Human Disease Ontology, DOID_0050581))
ARL16, PITX1, TYRO3 (polysyndactyly; Polysyndactyly or PPD4 is a form of preaxial polydactyly of fingers (see this term), a limb malformation syndrome, characterized by the presence of a thumb showing the mildest degree of duplication, being broad, bifid or with radially deviated distal phalanx. Syndactyly of various degrees of third-and-fourth fingers is occasionally present. (Orphanet Rare Disease Ontology, Orphanet_93338))
PPIA, SRPK3, TMEM248 (megacolon; A colonic disease that is characterized by an abnormal dilation of the colon. (Human Disease Ontology, DOID_11372))
FOXN1, MMP15 (athymia; absence of the primary lymphoid organ (Mammalian Phenotype Ontology, MP_0000705))
ALG10B, CEP97, GLMN (bleb; A cell extension characterized by rapid formation, rounded shape, and scarcity of organelles within the protrusions. (Gene Ontology, GO_0032059))
CARD11, CD27, CD38, GMDS (decreased CD4-positive, CD25-positive, alpha-beta regulatory T cell number; a reduction in the number of the CD4-positive, CD25-positive T cell subset which regulates overall immune responses as well as the responses of other T cell subsets through direct cell-cell contact and cytokine release (Mammalian Phenotype Ontology, MP_0010169))
DUOXA2, GMDS (decreased memory CD4-positive, CD25-positive, alpha-beta regulatory T cell number; reduction in the number of the CD4+, CD25+ alpha-beta regulatory T cells with a CD44+ CD62L- memory phenotype (Medical Subject Headings))
HBS1L, SETD5 (increased regulatory T cell number; greater number of the specialized subpopulation of T cells that act to suppress activation of the immune system and thus maintain immune system homeostasis and prevent pathological self-reactivity (Mammalian Phenotype Ontology, MP_0004973))
